Organism: Homo sapiens
Source: Enrichr library PFOCR Pathways 2023
Set type: genes read from a pathway figure of a published paper
Resource: https://pfocr.wikipathways.org/

Genes (29):
- AGTR2 (angiotensin II receptor type 2)
- AMH (anti-Mullerian hormone)
- ANGPTL3 (angiopoietin like 3)
- ANXA3 (annexin A3)
- APBA3 (amyloid beta precursor protein binding family A member 3)
- APH1B (aph-1B gamma-secretase subunit)
- ATF3 (activating transcription factor 3)
- CCNG1 (cyclin G1)
- CEACAM1 (CEA cell adhesion molecule 1)
- CEACAM2
- CGA (glycoprotein hormones, alpha polypeptide)
- CP (ceruloplasmin)
- DAXX (death domain associated protein)
- DNAJC2 (DnaJ heat shock protein family (Hsp40) member C2)
- DUSP4 (dual specificity phosphatase 4)
- FOSB (FosB proto-oncogene, AP-1 transcription factor subunit)
- ITGA9 (integrin subunit alpha 9)
- PODXL (podocalyxin like)
- POLR1F (RNA polymerase I subunit F)
- PSENEN (presenilin enhancer, gamma-secretase subunit)
- PSMC3 (proteasome 26S subunit, ATPase 3)
- PTGFR (prostaglandin F receptor)
- RNASEL (ribonuclease L)
- RND3 (Rho family GTPase 3)
- RORC (RAR related orphan receptor C)
- SERPINB2 (serpin family B member 2)
- SPRED1 (sprouty related EVH1 domain containing 1)
- TP53 (tumor protein p53)
- WRNIP1 (WRN helicase interacting protein 1)

Gene list: PMC4225461 F1
Study: PMC4225461
